Organism: Schizosaccharomyces pombe
Source: PomBase single-locus phenotype annotations

Genes whose perturbation gives this phenotype (3):
- hrp1 (CENP-A chaperone, CHD family Hrp1): hrp1delta (deletion, microscopy) PMID:15908586
- mcl1 (DNA polymerase alpha accessory factor Mcl1): mcl1-101 (amino_acid_mutation, Not assayed or wild type, Chromatin immunoprecipitation experiment) PMID:18493607
- pol1 (DNA-directed DNA polymerase alpha catalytic subunit POL1): swi7-H4 (unknown, Not assayed or wild type, Chromatin immunoprecipitation experiment) PMID:18493607

Phenotype: increased histone H4-K8 acetylation at centromere central core during vegetative growth
A cellular process phenotype observed in the vegetative growth phase of the life cycle in which acetylation of lysine at position 8 of histone H4 at the central core of the centromeric regions occurs to a greater extent than normal.
Identifier: FYPO:0007313
Synonyms: increased histone H4-K8 acetylation at centromeric central core during vegetative growth; increased histone H4K8 acetylation at centromere central core during vegetative growth
Parent terms: is a increased histone H4 acetylation during vegetative growth; is a increased histone H4-K8 acetylation during vegetative growth
